# ZNF519 (zinc finger protein 519)

Organism: Homo sapiens
Source: ChEA3 tissue library, urinary
Content: genes co-expressed with the factor in samples of this tissue

Co-expressed genes (300):
RPAP2, MIPOL1, CCDC122, TEX9, NOPCHAP1, ALG11, AL023806.1, CCDC125, KIAA2012, ZNF670-ZNF695, ZSCAN30, ASTN2, STK33, FAM241A, GALR1, OLA1P3, CFAP69, KIAA1328, ZNF37BP, CYB5R5, LCLAT1, CYB5R4, SULT1B1, KPNA5, PUS7L,
KCNV1, TPH2, C8orf34, C12orf76, INO80C, TMEM212, CSPG4P12, AKR1B15, FGF13, ASB3, C4BPB, ZC3H11D, ODF2L, HTRA4, CTD-2554C21.2, SPATA6L, ZNF470, WHAMMP3, LCN15, PRDM7, FRK, EFCAB6, HELB, PCDHA4, EFHC1,
KLRD1, KCNB1, REDIC1, WDPCP, EPPIN, TMC2, NXNL2, INTU, ZDHHC15, AC008072.1, CCDC144A, ZNF37A, SRD5A1, HTN1, ZNF200, POU5F2, SLFN12L, MTRFR, DDHD1, GADL1, HTN3, CTD-2311M21.2, IGFL4, AC073333.1, CLN5,
RP1-76C18.1, TTC7B, ADAMTSL3, CSMD3, MYLK3, TMEM182, PARP15, ATP9B, ZNF780A, UNC80, CCDC30, CFAP92, CCDC169, CDKL5, TRAPPC3L, SHISA9, TOGARAM2, DYNAP, RP5-1000K24.2, CTCFL, KYNU, CA5B, WTIP, LINC02898, CRYBB2P1,
ZNF788P, EYS, ANKRD20A19P, TCAF2, RPL3L, ZNF585A, TECRL, SHC4, ZNF480, NEGR1, NEDD4, PDE6A, PPIP5K2, UTS2B, B4GALNT2, ERVW-1, KCNE4, SERPINA10, RP11-455G16.1, FAM228B, HNRNPA1P54, TBC1D32, DLEU1, AP002962.1, RP11-484L7.2,
CCDC90B, ATXN3, DNAJC10, SOD2, RGSL1, WHAMMP2, RP11-646I6.3, PPP5D1P, ADAM32, SPINK9, RP11-10O17.1, ATP10B, ZNF562, CCDC83, UGGT2, SCART1, EFCAB3, GLB1L3, FSIP2, TMEM236, RP11-536C10.3, ZNF493, RP11-74M13.4, CYP46A1, TBC1D8B,
HLA-L, RP11-749H20.3, ZNF471, RP11-169L17.3, FAM186A, ALPK1, DELEC1, ABCC9, ABCA9, LRRTM4, ZNF546, FAM47E, CEP43, PATE4, PGBD2, ZNF571, SFT2D2, ZNF549, GSTO2, TIGD1, KIR3DX1, RDH16, USP33, ZNF225, RP11-111M22.2,
NAPG, SLC22A25, AL136097.1, RP11-526A4.1, RP11-308D16.2, CMSS1, LDHAL6CP, LINC00680, ASB4, EFCAB5, STK31, CATSPERB, RP11-9J18.1, POC1B, RP11-124L9.2, OPRM1, STK3, ALG9, XKR4, DPY19L2P2, NWD1, GOLGA8R, FOXD4L5, RASEF, METTL8,
FTO, CAPS2, NFX1, RP11-47I22.4, ZNF774, PRDM5, CLLU1, SLC27A5, CCDC144BP, RP11-307A17.2, MGAT4C, ZNF426, ANKRD20A3P, GNRHR2, ZKSCAN3, FBXO15, OPHN1, KIF6, CORIN, LHFPL5, ZNF429, L2HGDH, MOSPD2, ZFP14, TRABD2A,
RP5-1063M23.3, PGM5P2, GRAMD4P3, ADCY2, ACBD7, NUBPL, AGBL1, ZNF280D, GLIPR1L2, RP11-726G1.1, VNN3P, CYSLTR1, POTEC, WFDC1, CACNB4, LRRC74B, AP4S1, AC017081.1, AC017081.3, AC004813.1, XRCC2, AMN1, C12orf60, SZT2, GVQW1,
LPAL2, C4orf36, ORC4, SLC35D4, CFAP107, CFAP54, APOL4, ZNF224, ACSF3, RP11-402K9.1, GTF2IP7, FBXO24, FAM135B, MYORG, CECR7, RP11-453N18.1, PEAK1, MTO1, REXO1L1P, OR7E94P, TPM3P9, NAV3, GK5, FAM9C, RP11-386I23.1,
ZNF568, GOLGA6L22, OTOA, NPFFR1, ZNF347, ANKRD20A8P, GYG2P1, SSBP2, TCTN1, AC009060.1, ZC3H8, SLC25A45, ZNF26, RP11-460G11.2, NOS2P3, BCAS3, ARHGEF9, RP11-153M7.3, MED9, TPTE2P2, ZNF268, DNAH3, CHRM5, RP11-15J10.8, RP1-274L7.4
